Organism: Homo sapiens
Source: Harmonizome dataset JASPAR Predicted Human Transcription Factor Targets 2025
Set type: transcription factor
Association: target gene-transcription factor associations predicted using known transcription factor binding site motifs
Measurement: association by computational motif search

Genes (2500):
ZNF430, H4C15, H3C7, API5, CTSC, CST8, OR4M2B, GYPE, PPP4R4, OR11H4, PRR20E, COPS2, AKR1C1, TTC8, ABCA10, CFAP73, DDI2, DGKB, RNASE9, H2BC4, RGS1, ITGA10, OR8U1, TMEM225B, DCDC2,
OR4F17, OR8H3, HTN3, XIRP2, SERPINB4, LMO3, GPR22, OR4M1, OR10K2, OR5T2, SUCNR1, PRR23D2, ZRANB1, MACIR, OR2B6, OR5AC2, MEP1A, FCRLB, ARHGEF33, UBAP1L, CD200R1, OR4P4, OR4C3, OR1Q1, NECTIN3,
ZIM3, MYRFL, USP14, BTN3A3, CCDC54, OR8H2, OR10C1, TFEC, OTOL1, OR6C3, NEUROD6, STATH, HTN1, OR5H1, ADAM20, COPS5, NT5C1B-RDH14, ADGRL2, OR12D2, OR51F2, DCAF8L2, RRH, EYS, CRISP3, RGS21,
IL15, ADAMDEC1, TUSC3, SFRP4, ZBTB1, TEX50, F13B, OR56B2, AKAP17A, OR5K4, OR5L1, ENAM, OMD, FGF7, LIPH, ZNF532, SPINT4, OR8G1, TRPA1, ZBBX, KRTAP13-4, COLEC10, CCDC172, TAAR1, EVI5,
HIVEP2, FAM13B, ANXA10, NPVF, CSRNP3, OR6C2, OLR1, DYNAP, LYZL1, MED12, OR10A7, OR8I2, OR11H1, OR11H12, ODAM, CSN1S1, OR4C15, BPNT1, OR51A7, OR4K13, OR8H1, OR8J2, OR4L1, SERPINB3, ANKRD30B,
TMPRSS4, UBE2E3, ZNF614, KERA, PDE8B, FGB, OR4S1, PCDHA5, EPGN, OR52N4, OR4K17, GLYAT, IGSF6, OR5H6, PREX2, WDPCP, MAGEA8, CSNK2A2IP, FAM47C, OR4Q3, ABCA9, OR2M3, PPP1R9A, OR5D18, CP,
RBM44, DYNLT5, OR5D16, AMY2B, OR10G8, OR7E24, TRPC6, GFRAL, POM121L12, DEFB107B, SLCO1B3-SLCO1B7, KRTAP6-2, PCDHA11, CASP5, PLPPR2, OR2M2, TMEM52B, CDH19, KRTAP22-2, LUM, SOSTDC1, PBX1, EHF, MSR1, OR14J1,
NME9, PRR32, OR14A16, PRL, CFH, STX19, PCDHGB7, SOD3, SLCO1B1, TMPRSS11E, SCPPPQ1, KRTAP20-3, CYP4A22, CDC73, CRLS1, GSTO1, C1D, MPZ, LRRC9, PCDHGC3, DSCAM, SEPTIN14, LRIT3, ARHGAP15, TMPRSS15,
TNPO1, OR5D14, PCDHB4, OLIG1, CD2, SGCA, OR8J3, CARD6, GJA9, GMNC, CCL23, KLF5, CEP97, CSTL1, HSFY1, VAPB, PXYLP1, SERTM2, ARHGAP11B, LRRC2, ZCRB1, FGF12, PTRH2, TMEM212, ZNF547,
TRIM64, CACNG8, ATXN3L, KCTD3, GPR87, RRAGB, AGAP4, DEFB125, PMEL, OR1J4, ALG13, IDO1, RFC3, BUB1B-PAK6, OR2A12, C1QBP, SLC9B2, CPE, SLC44A2, SCG2, PXDNL, KCNE2, OR4A47, EXOC1, ARHGEF9,
PRDX5, POSTN, EVI2B, IBSP, TMPRSS11F, BABAM2, PROX2, PCDHA2, ASB4, CEP41, RHAG, HAPLN1, VRK2, HBB, DEFB112, KCNMB3, PCDHGA6, GYPB, SLC39A8, MPZL3, OR51L1, MROH9, PSMC2, DLC1, VWA2,
PCDHGA12, SUMF2, IL36RN, CPA5, CD86, ZNF160, ARHGAP11A-SCG5, HECTD2, KRTAP20-2, GLIS3, LPL, MRPS35, FOXG1, STRIT1, MACC1, FSTL5, BMP2, RANBP3L, PNKD, KRTAP21-2, POLR3G, OR5P3, MAT2B, ZNF445, ATP6V1G3,
PRPSAP2, OR6C75, IFNA4, TAAR8, IFNA16, BTN1A1, PRR27, TRAT1, FOXR2, OR2L3, IRF2-DT, TSGA13, DEFB114, DUXB, AKR1C4, GDF10, LYRM7, SRFBP1, TMPRSS11D, OR5L2, OR6C6, APOBEC1, RNF180, OR8J1, MALRD1,
OR2T1, OR52J3, PLEKHA3, MAGEA4, ANKUB1, PCDHA6, STAT1, LAMP5, KLRC2, OR51T1, SPINK14, SPINK1, FSBP, GPM6A, TEX47, OR2AK2, TMEM156, KCNF1, CTSV, OR4N5, GRIK5, CD163L1, CYP3A7-CYP3A51P, NEO1, IMPG1,
RPN2, SLC10A5, NYAP2, KCTD6, ECM2, PLA2G4A, CD163, SLAMF7, NPRL3, TJAP1, SGCD, OR5J2, TTC5, GRID2, NTMT2, SLC4A4, NFATC4, SLC40A1, LPA, OR5H14, TAS2R8, H2AP, LEUTX, TAAR9, OR4C16,
TAS2R30, FTO, DSG4, MSANTD3-TMEFF1, UGT2B10, FMO4, OR4K2, DMXL1, RBMS3, CTR9, SLC39A10, LRRC69, OR1C1, CFHR2, KLRC4-KLRK1, FDCSP, DTX4, SRPRB, LMNTD1, PCDHB14, SLC15A5, RTL3, TBC1D19, DTNA, PCDHGA9,
FASLG, IFNA8, KCNU1, ADGRL4, WFDC8, SLITRK6, PLA2G5, HHLA1, IRAG2, DDX3Y, FUT8, CATSPERB, METTL9, GALNTL6, SPINK5, ANKFN1, NUBPL, MNAT1, PPP1R42, HADHB, PRC1, IL20RB, NPIPB9, AWAT1, NOX4,
GABRA1, ZFAND2B, OR5T3, H2AC11, SCAF1, AICDA, OR5H15, KRT222, SGCG, SMARCAD1, FOXR1, SSU72L5, FAM47B, TYRO3, OR4C6, FBN2, OR5B12, OR2G6, AFTPH, OR10H3, CCR2, WASH8P, SLC38A1, IQCJ, KIR2DL4,
CMKLR2, CLRN3, OR4C11, POU1F1, SAMSN1, WNT16, FLYWCH1, SMIM20, KCNJ13, UGT2A2, LIPI, AGO3, OR6P1, OR5D13, ZKSCAN3, RERGL, ZFP1, OR52B4, OR6C76, OR13C9, TRIM49D2, JAM3, FAM110B, FAABTP, SRI,
OR2T5, ZNF391, PCDHB12, EYA1, NLGN4Y, ANXA13, COBLL1, GCM1, GABRR3, PP2D1, MON1B, SEC23B, SPRY1, CAVIN4, ZFAND6, OTX2, SPATA45, NAALAD2, EPYC, DCN, GPR141, EIF2S3B, SCYGR6, HSF2, SCHIP1,
TEX101, VN1R5, CHRNA9, ESR2, B3GNT6, CEACAM21, TRIM26, ARSH, MRPL48, PGBD1, RAB33B, DNM3, DEFB4B, PCDHA8, MUC15, CFAP126, TRAFD1, OTOGL, DEFB113, ZNF880, AQP9, FAM216B, METTL21C, PSKH1, IFNA17,
CYLC1, SPARCL1, C4BPA, INPP4A, RGS18, CCDC91, OR4C45, MS4A4E, OPRM1, LPAR4, PTS, TDP1, GUCY2D, PCDHA12, OR8S1, WDR26, OR5K3, ZNF608, KRTAP9-1, TPH2, TRAPPC3L, PCDHB8, SPRY3, DNTT, AGBL3,
IL2RA, JAM2, SH3YL1, TLR8, ZNF502, CLDN12, TNIP3, ADH6, PTPRB, PYDC2, P2RY13, AGXT, IFNA10, ST8SIA5, H2AL3, GZMA, SCN8A, ERICH2, FSIP1, LRRC19, HTR3B, TAX1BP1, OR2L5, TSPAN19, LRRIQ1,
PRCP, CNTNAP4, ZNF268, KIF20B, ARCN1, PPIP5K2, TAS2R50, CLDN18, LGALS8, HBS1L, SMIM18, FXR1, BASP1, KRTAP20-4, ABI3BP, VSIG1, A1CF, BPY2C, TMLHE, RPF2, FBXO9, PABPC5, BTNL8, LECT2, DAOA,
PCDHA7, AGR2, GLMN, NECAP1, OR4C13, ANGPTL5, HRNR, NCAM1, VSIG2, STOML3, ABCA6, OR14C36, ASIC5, NR3C1, RPA3, ADPRH, HMGCR, ING3, OR2G3, OR10G3, TSHB, OR2J2, KRTAP4-1, KRTAP4-9, NXPE4,
MFN1, CRYGC, SLC31A2, FABP12, SLC22A9, DEFB110, ANKRD22, MMP12, PTX3, PEX14, BICRAL, IREB2, TMPRSS11B, OR8G5, IGFL2, MAP3K4, OR2L2, EXD2, OR10A5, CLCA2, HMOX2, OR5M3, CPB2, OVCH2, TNFRSF19,
CARD18, LGALS16, TRNAU1AP, HTR2A, ARMCX5-GPRASP2, NHLH2, OR4K14, CPM, GRIA1, PI4KB, INSC, DUSP19, RB1CC1, DEFB134, TUBAL3, ANKRD1, IL12RB2, BORCS7, ADD3, LOC100996750, CTAGE8, PATE2, EEF1A1, CTXN3, SPINK6,
GMNN, MGST1, CMKLR1, IL2, FRMD7, OR5M1, TRDN, ARID1B, MAGEB3, GBP2, ATG10, TMEM71, TCEAL6, SELENOI, NDRG1, ARSF, OR2L13, OR6C1, KCNRG, PRXL2A, OR2A7, MCU, DNASE2B, MIPEP, CLCN3,
COPS3, CSF2RA, SCN2A, PIK3CG, CDH15, OR52A1, FPGT-TNNI3K, IFNW1, DMAC1, TFAP2D, TIMD4, DEFB109B, PRDM9, FLG, PRRC2A, TRMT112, ACSM3, CTNNB1, IGSF5, RNF146, MTR, CACFD1, PCDHGA5, LARP4, FNDC7,
SSU72L6, AZGP1, P2RY14, LRRN3, IL21, SDCBP, TRIM51, ADNP2, STRIP1, SSU72L3, KRT20, PCDHA3, HDGF, EGLN2, ADGRL3, CADM1, SPMIP8, HIPK1, ZNF354C, PLGLB1, MRNIP, AFF1, GABRA2, BEST3, RGMB,
STK31, TRIM49, DLX1, DNAJB6, OR5AR1, SLCO2B1, MS4A2, SLC22A10, PPT1, CUZD1, XKR3, SLC25A46, ABCG1, BPIFB4, VCF2, BMPER, KNL1, IFNA7, ZNF705A, MUC7, CAPN13, SHOC2, KRT26, TRIM64B, TYW2,
OR5T1, SAP30, SPACA3, ITPRID1, HAVCR1, TCERG1, TNFRSF11B, UBQLN2, OR10R2, ALG10B, OR4F3, NPIPB11, MOBP, NOBOX, COL28A1, GNAI3, ZNG1E, HSFY2, MYRIP, AREG, CCDC81, SMG8, DHRS9, KRTAP3-3, CCL7,
OR6C68, GPC6, SERPINI2, TAAR6, CFAP206, BCKDHB, ATF7IP, CHST7, S100PBP, SPINK8, GNB5, OR1S1, RMDN1, CPNE3, SMAD1, CRYGS, KIAA0408, ITGA6, OR9G9, DMD, CEP15, CFHR3, PSMC1, PMCH, LAMB4,
FETUB, CD1E, CNTNAP2, FAM184A, ABT1, HEPH, ZNF84, FABP9, TRHDE, TRMT9B, IL33, CDH18, ATXN7L3B, EPS8, GTF2H2C, TAS2R41, KCNJ16, PHOX2B, CHIA, OMG, OR5M9, SERPINE3, PSMA4, MRS2, FGL1,
ZNF677, SLC35F3, PPM1D, DPPA3, PCDHA10, TGFBR2, OR10AG1, ANK2, SSR3, PRMT1, CETN1, IL23R, SLC14A2, OR2D3, IFI16, PDK4, ETNK1, MED7, DMTF1, MMP10, FAM209A, PDHX, FMN2, CRIPTO3, PCDHGA11,
FBXL5, ZBED11, MAPT, KRT25, DSG2, CELF2, PCDHGA1, INSL4, TFAP2B, MAGED2, GNG2, TRIP4, PCLAF, TMEM17, PIWIL3, ATF6, PIAS1, TMED10, OR4S2, CABLES1, FIBIN, OR5M11, GORASP2, LRRC3, ADH7,
SPMIP11, GNE, ALPK2, HFE, GPRC6A, DSG1, KRT24, RAB37, NUFIP1, GPALPP1, RBMXL2, S100G, NME7, PCDHGB2, CAPZA2, HEPACAM2, APELA, OR14K1, TAS2R7, ACSM6, FAM229B, TMPRSS11A, CLK4, NSRP1, ZNF554,
LRRC37A2, SLMAP, ZBTB33, TDO2, TSPAN13, FCAR, MAP2K4, WDR36, OR6N2, CD300LG, HJV, PCDHGA10, CHL1, PCDHA1, DRC7, VTA1, RBM33-DT, GRHL3, TRIQK, CCNB1IP1, ADAM7, LDHB, C1QTNF9, GIN1, CENPW,
MPP2, MARVELD2, UBASH3A, CNTN5, FAAH2, SEL1L, HIF1A, OR6K3, TRIM22, MMP2, GYS2, OR2T10, TAS2R13, LRRCC1, CPAMD8, UBN1, IFNK, IAPP, RHCE, OR14L1, KCNK2, RPL23, AP4S1, LRRC17, PRKAR2B,
SH3GLB1, CD3E, SRSF8, TRIM42, IL9, SPMIP2, IL18, PALD1, DECR1, MFSD11, CD200R1L, ZBTB10, ASB14, CUL4A, CRISP1, MGAT4C, DMRTB1, KPNA2, GOLGA8N, ARTN, S1PR1, SPMIP7, GPR15, TLCD4, BCL11B,
DDI1, BCL2A1, EFCAB13, OR4Q2, LCE1F, GSTA5, ODAPH, OR6C74, GPR34, OR4K5, OR6C65, CFHR1, SMR3B, CGRRF1, THEMIS, ZC3H8, PITRM1, FBXO25, SMR3A, RBM33, IPO5, CCL8, ZNF317, TRIM68, GPA33,
SGCZ, PSMA7, EMB, NSG1, DUSP28, BCAS2, MAGED4, TMEM236, CDRT4, OCLN, ALMS1, DEFB132, PCDHGB3, C8A, ZPLD1, PLAG1, KIFAP3, KRTAP19-5, SPC25, AKNA, ICOS, OR4F15, USP47, MGAM, GOLGA8S,
GOLGA8F, GNAT3, CFHR5, GAPT, HYAL4, CXCL8, KRTAP5-2, XNDC1N, ZNF681, REG1A, VN1R2, CHD1L, HTR3C, PTPRQ, KLHL15, CD83, MECP2, CDC16, KIR3DL1, OR4D11, CREB5, LGALS3, IFNA14, RHOT1, NELL2,
OR2T33, SLC16A4, PMP2, DDX56, ZDHHC2, OR10Z1, CDH10, DDX25, TASOR2, SNX24, ATP5PB, OR10D3, MAPK4, KRT28, SEMG1, SOCS2, TMEM126A, OR8B8, ACOT6, WDR76, MFAP1, CYLC2, OR8K1, MYH8, VXN,
OR52K2, CD84, VCPKMT, ST6GALNAC5, ZFC3H1, ATP6V0D2, ENTREP1, UGT2A3, ZMIZ2, DKK2, H3-3A, PCDHB2, HTR3A, MRPS30, SPSB1, SLC9A9, ZNF548, POTEB, CMBL, LCOR, PPDPFL, TRPM8, OR2T3, GBP7, OR2A1,
COL4A6, RNASE12, TARP, GNAL, DDR1, PLA2G2D, OR52I1, CLEC7A, RGL4, CUBN, OR8G3, MYH1, RHBDD2, OR1L4, HNRNPA1L3, MTX2, FANCM, HSD17B6, PLEKHS1, KDM4F, MGME1, PALLD, STS, MMRN1, CRIPT,
COMMD4, IL5, ZNF224, PMPCB, CYP4B1, YIPF5, PCDHB6, OPN3, PTPMT1, COL19A1, UBN2, OR5B17, RABGAP1L, OR1L8, ZNF30, MAPRE2, MYBPC1, PWWP3B, FUBP3, DYNC1I2, HYLS1, LIPF, ARF6, RMDN3, DNPEP,
NXF2B, PM20D1, SLC36A2, NME1, FBF1, DPF2, SPRR1A, PAX9, OR2H2, PPP1R21, MPP7, OR4B1, TPD52, OCIAD1, DMAP1, FERRY3, SCYL2, TNFSF13B, OR10G4, TBL1X, OR52P1, SYAP1, BDNF, POP7, NDUFAF1,
APOL5, SLC2A12, GJA10, RIPOR1, RAB18, CPA4, GULP1, TSC22D2, RAB11A, PFDN4, KRTAP20-1, GOLGA8H, GOLGA8J, MTRF1L, FHIP2A, ATP10B, NFAT5, FAM240A, NBEAL1, TRPC5OS, MAP2K5-DT, CDH26, ANTXR2, MBD3L5, TAS2R20,
MAB21L3, SERF1A, SERF1B, BLID, NIPSNAP3A, SOAT1, LYRM9, ROBO2, SRRM3, SNX2, ZMPSTE24, CHGA, H2AC6, EQTN, HPRT1, OR5AL1, COL14A1, LNX1, POLR1B, CYP7A1, ASMT, GPRC5D, GDAP1, PIN4, TMT1A,
FRMPD4, OR6Y1, TAS2R10, NOTO, CHIC1, OR2A2, PIGT, POU2AF2, GRM3, ERBIN, CFC1, MYADML2, YTHDC2, CCDC70, PRODH, CDK10, EME1, MRPL41, MXD1, GFI1B, MPEG1, KAT14, CROCC, SLC4A1, DNAJC15,
OSTN, TCEAL2, OR6C70, NPIPB12, STX8, CFAP52, UGT2B7, DENND4C, OR51B6, ARPP21, SPRR2A, DGUOK, LDB2, G6PC2, ASDURF, CUL4B, MAT1A, SLC2A14, RBL1, UBR3, CALHM4, KRT12, SMIM19, NUP35, FZD6,
TMEM131L, ARMCX5, CBLN2, SLC38A3, IFIT1B, TMPRSS2, OR10K1, CPNE2, NANOS1, SERTAD4, HELT, ANKS4B, MOB4, OR2T35, RGS5, KLHL10, ACVR1B, IFNA1, FBXO22, ZNF549, LEPROT, OR13G1, LIN7B, NXT2, DAPK2,
DTWD1, FAM227B, EID1, RSL24D1, PDZD9, FCRL3, NIFK, LRRFIP2, PFKFB2, TXNIP, ASIC2, KRTAP19-1, UMPS, CALHM5, OCM2, CMTM8, PTN, TRPC1, ZNF678, AKNAD1, CLCC1, CFAP299, NRP2, ZNF536, KRTAP3-2,
SERPINB13, COL3A1, PRH2, AMY2A, RAB3C, SCAND1, NSF, BCO2, PCDHGB5, ANGPTL7, RADX, UPK1B, CEACAM18, PRRX1, CSRP1, ATAD5, SPRR2B, CD226, JCAD, MLF1, PCDHGB6, INSL5, PCDHGA3, UBE4A, MICAL1,
UBE2A, RAB14, MOSMO, REL, SCO1, CFHR4, SMC4, EXOSC10, IFNE, UGT2B4, SCML4, SPDYE8, CXXC1, SCN1A, SLCO1B3, PI15, CCDC198, OR52N5, ZNF431, TAS2R16, FYRD1, ZNF776, LRRC70, SPINK7, ANKRD37,
SPDYE5, SPDYE21, PDPK1, ZNF175, SGK3, DTWD2, PLAC1, DAZL, CBLIF, MSGN1, OR2A42, ZSCAN23, BSPRY, SPINK13, TRAK2, ITFG2, MAGOHB, PRRG4, CYP3A5, TAS2R4, PCYT1B, PSEN2, SLC8A1, LCLAT1, VPS41,
AP1AR, KIR2DL3, CMTR2, OR10A6, UTY, TESPA1, SLC38A6, TRMT5, SLC35F4, DEFB131B, WASHC4, HSD17B13, TECTA, CDC14A, ANTXRL, ASAH2, KIR3DL2, OR2I1, GRAMD2B, RCOR3, EIF1, CSTA, TLR1, TLR6, PPFIBP1,
NPNT, COG3, ABCB5, EFCAB11, DIDO1, POLR1E, TGM5, OR2B8, OR6N1, MRPL47, MUC13, KLHL38, IFIT3, FAM47E-STBD1, NUP133, PLCXD3, ARHGEF26, BLOC1S1, MITF, H2BC9, KLHL41, OR6C4, GRXCR1, KCTD5, MYCT1,
ESD, MTHFD2L, NMBR, GLRA2, SULT1E1, NPIPB5, TLR4, TMC3, ABCE1, FANCD2, SEPTIN2, TBC1D23, KHDC3L, BTG4, DTHD1, CLDN20, ST7L, PBLD, OR51B2, PPP2R2B, OR2W3, RERG, ST18, CLRN2, CMTM7,
TRO, UGT2A1, TXK, PBOV1, MTG1, P2RY8, ZNF735, BTLA, ACKR4, MMP13, LUZP2, GEMIN2, TSNAX-DT, PLGLB2, FMC1-LUC7L2, CRYAB, RTN3, HLA-B, KRTAP27-1, FGFBP2, PAQR4, STXBP3, VKORC1L1, NSUN3, H3C13,
SDC2, OLAH, UTP15, AIG1, TLR3, ANKRD26, ZKSCAN8, PHF3, LNC-LBCS, KCNH7, PEDS1, OR2T12, TMEM106A, FGA, PSMA6, KRTAP4-12, IL36G, KCNS3, FKBP1C, TMEM144, TAFA1, HIGD1C, SULT1C3, GPD1L, UBA5,
CLEC1B, SLC7A2, SLC9A4, PIAS2, ZSWIM8, LRRN4, NBDY, SERPINB7, NSG2, OOSP4B, SLC34A2, PITX2, TXLNA, ZNF613, H2BC12, SMIM9, DBF4B, PCDHB9, FCF1, AREL1, PCNX4, ENPP6, SMARCA2, AGO1, SH3BGRL,
HMGN5, CFAP54, GPR88, PPP1R3C, OR2L8, LCE7A, ZNF664, CATSPERT, DEPTOR, LMO7, GEN1, PIK3C3, PRKG1, CCDC179, MACROH2A2, PLA1A, TMEM174, RAB9B, ABCB1, RNLS, SORBS3, DRC8, MINDY4B, ZBED8, MAGEB18,
P2RY10, KRTAP1-4, RPL4, ZNF138, ZNF451, TM4SF20, CAPNS2, NPL, NDUFV2, YWHAQ, CASP14, MNDA, PCDHA4, ARID2, TRIM77, TCTN2, OR6A2, SYMPK, RAD50, ZFHX4, TAS2R5, MNT, KRTAP19-6, MLIP, HIKESHI,
GNRH1, OR2T8, TRIM59, GUCA1C, ANKRD53, SLC19A3, NUDT15, IGFL4, TRIM48, PRELID2, C3AR1, DEFB130B, GNL3, TOGARAM2, CCL15, ALKBH3, DCPS, MRPL54, SKAP2, KICS2, GOSR1, OR10G9, CDCA4, OR5F1, DOP1A,
LHX8, PSORS1C1, MED23, ENPP3, ATP13A3, ADAM28, MRPL1, ERI1, SPRR2E, MBNL1, DAB2, FBXO8, PLXDC2, TENT2, AKR1C3, OR52K1, LGALS9C, AHSP, OR56B1, RNF133, SLC22A1, LRTM3, KLC3, VPS26A, MAD1L1,
ITFG1, PTPN11, BCL2L2-PABPN1, MITD1, MRPL30, MCF2, AGTR2, KLRC4, CRYBG1, TMEM273, MT1HL1, CBFA2T2, KDM5D, RGS20, TMEM45A, IL22RA2, TRIM55, ZNF345, LRRC39, GTF3C4, ZNF136, ATP6V0A4, CALM1, RPL38, JPT2,
KRTAP6-1, SMCO1, EBLN2, CYTIP, CDX1, MEOX1, MOCS2, KRCC1, OR9H1, A4GNT, CC2D2B, TP63, PAPOLA, DCBLD1, NCR1, PCDHB1, CCL25, GAP43, TLR7, BRIX1, TRMO, ZNF714, CYP4Z1, UGT2B11, CRB1,
WFDC10A, OR2AP1, AADAC, KCNMB4, CXCL11, AASDHPPT, STK35, OR13F1, TMEM125, PRIM2, KLF17, TAS2R39, POLR1H, ZYG11A, PNLIPRP3, ZC3H12D, SUGCT, ERGIC3, MYOM1, SEH1L, SACK1B, ABCC2, PPM1E, GPX6, TINAGL1,
DLGAP3, HMGB4, OR4D6, MGAT5, EFCAB5, CCAR1, ABCC11, TCEAL1, CYGB, RNF125, AMELX, PDLIM5, PHLPP2, FOXD4L1, GARIN6, OR1J1, PTPRU, MDFIC2, OR5AK2, PDE1A, SLC26A7, TMPRSS6, CAMSAP2, BPIFB3, AAR2,
CHAF1A, OR14A2, TREML1, ASPN, SLC25A38, LRGUK, OR6M1, PNLIP, FOLH1, BMP10, FMO3, RNF138, GJA1, IFI44L, UBQLNL, TRIM43B, CTLA4, CCN5, ZNF879, OR10T2, ALDH3B2, PLN, DUT, CCM2, GMCL1,
RBAK-RBAKDN, RFPL4AL1, RFPL4A, OR1S2, UTP14C, RNF222, UBE3C, UNC5C, HOATZ, SSX4, HSD3B1, CAMLG, DYSF, TAGLN3, AMOTL1, ARMCX3, IGHMBP2, MRPL21, SEMA3C, MMAA, ANKRD55, FBXL7, SOWAHA, RXFP2, ZSCAN16,
NAALADL2, SLC13A1, COG6, PTTG2, LEAP2, CLEC16A, GCG, MTNR1B, ZNF701, DAD1, RNF185, COL4A2, RAB27B, OR11H7, NPIPB7, KRTAP13-1, ENPEP, UROC1, FFAR4, YIF1B, USO1, BCO1, HOXD4, DLAT, MUC19,
NCAPG, DCAF16, ZSWIM5, TMIGD3, TUBD1, MANBAL, SCNN1D, BHMT, TEX12, GRIA2, CRISP2, VNN2, COL4A5, DYRK1A, CEP44, SERPINB10, LYPLAL1, CCDC39, KIFC3, APBA2, RGS9BP, CLEC2D, SUCO, SRRM1, RXFP1,
AOAH, GAS2, OR2F2, SEMG2, UGGT1, BMX, TMED7, COA6, RBBP5, GPR45, SLC22A5, SMIM10, FUT5, NEDD1, LSM6, OSBPL10, TAF4B, STYX, KRTAP4-3, PCBP2, OR4A5, GIMAP5, H1-4, GIMD1, RGPD1,
FHL5, CCDC177, LIPM, SPATA13, PTDSS1, MTERF3, PCDHA13, TRIM49B, TRIM49C, SPDL1, GABPA, JADE1, STX3, DRD3, ZC2HC1B, OR3A2, OR1R1, NEK1, BTBD8, OR51M1, PHF24, C1QTNF7, GLRA3, PCDHA9, TMEM186,
SUMO4, REP15, LIPK, TAS2R60, SLC2A2, CHRM5, SPRYD4, PRNP, GPR171, GRIA4, UHMK1, SENP6, MRPL10, LRRC46, ROS1, ABCC1, CYP3A43, GALNT3, CACNA1F, DDX59-AS1, EXOSC3, MYPN, INPP1, CASR, CHAMP1,
COPG1, PRSS27, PCDH10, MYOT, TRIM51G, PAMR1, IHO1, PLS1, FBXW10B, TCP11X1, NDNF, ZC4H2, ZFP64, AP3S1, PRPS2, RAVER2, POMP, BANF2, RUBCNL, FUT1, FGF21, TRIML1, OTUB2, UGT2B28, SLC47A1,
ZBTB3, OBI1, SLC18B1, CFAP161, CRYBB2, CPA2, FAM24A, BDKRB1, DCAF13, CHEK1, B3GNT5, BTK, RPL36A, SASH1, OR2C3, DNAH8, JPT1, JAK2, CDC20B, PDE4B, FER, ZNF596, PTPN22, ART4, SRD5A3,
OR13A1, SEPSECS, GOLGA7B, OPRPN, VIPR1, ZNF620, ZNF619, PPP1R1C, VN1R1, CAPZA1, SAA4, THSD4, PLEKHM2, NLRP12, SMPX, CCND1, DYNC2H1, GGA2, TLR2, FGF13, ZDHHC23, VAMP7, SPTA1, OR5A1, PTGES2,
SMCO3, MSL3B, TXNDC9, SSB, HTR4, ARL6IP5, HIGD2A, NOP16, SERPINA2, GARIN2, GOLGA8T, ASB18, REDIC1, ARL8B, CDH11, SPATA31H1, ACBD5, OR1A2, IFITM2, SDHAF3, RAP2C, MRGBP, TMEM234, SLC18A1, EFCAB3,
PRAMEF20, VWA3B, MRPL44, TMEM184C, EPG5, FGG, FBXO34, FAM240B, RNF151, SMIM23, CC2D2A, AP3S2, CALCRL, SPADH, IFNA5, THBS2, MBNL2, OR52N1, MRGPRX4, CNOT6, GPX5, OR1B1, FPR1, TNKS, DMBT1,
PTBP2, WDR3, TMOD1, CKAP2, ANAPC5, GXYLT2, ANKEF1, ZFP2, TMEM178A, KRTAP9-7, SLC11A2, RPS3, SLC17A1, RNF7, SPATS2, AOPEP, GUCY2F, LDLRAD3, PCDHGA7, CDPF1, OARD1, MIER3, PCDHB3, GPR183, GPR21,
ITGBL1, TRPS1, KLRF1, MIGA1, FAR1, ZNF843, GALNT1, SREK1IP1, LRRK2, STK17B, ELK4, CCDC60, NMRK2, PECR, MAGEB1, XDH, DLK1, POU6F1, ZNF784, MORC1, LRCH4, OR4K15, PHF11, TBR1, KRT33A,
LRRD1, ZNF621, NDUFS4, H2BC3, DCSTAMP, OVOL2, OR13C8, ICE1, KASH5, PRB3, UGT1A10, GABRR2, ZNF225, TYRP1, LYZL4, CHMP7, TMEM165, PCDHB5, RNF19A, PSMD1, ANKRD7, POLM, TBC1D8B, POPDC2, USP45,
FRK, CCDC18, DYTN, SACS, DPY19L4, ZNF844, HTATIP2, ABCF1, GABRG1, SAMD9L, GET1, TMEM39A, POGLUT1, UGT1A8, HADH, GPNMB, TRIM43, PDK2, ADAD1, RARS1, WFDC6, NUDT6, IL12B, SLFN12, UPB1,
RNF10, ZEB2, CXCL3, OR10A3, OR51V1, CFAP221, WNT8A, PSD4, AKAP14, ZNF99, RRAS, ARHGEF38, GRHPR, TMEM101, MARCHF2, SCYGR10, ZNF728, STK17A, EPCIP, SPIN2A, JADE2, OR4E2, PRSS37, H2BC11, YTHDF2,
NOS1AP, CDK16, CNGB3, SPTLC3, RNF43, ZSCAN12, MAP3K20, FAM186A, MYH14, NFIB, SPRR2D, PMS2, H2BC18, RSPH10B2, KCTD4, RBL2, NEIL1, IMPG2, ATF3, CECR2, GTF2H3, EIF2B1, SMG6, SRR, LPO,
OR2K2, CAPN12, PPARG, PLPPR3, STX12, NLRP6, MARS2, OR51E2, OR51C1, NBPF6, SPRR2F, PDCD6IP, CLCA1, SERPINB6, LYRM1, ZNF589, SLC25A48, OR51G2, SLFN14, FSD2, DEFB105A, OR3A3, TNFSF18, NLRP5, MAP2K5,
CCDC192, PYHIN1, KRTAP22-1, ZNF76, PLEKHF2, ZNF771, OR1G1, FAM81B, SFTPA1, CEP85, NIPA1, HSD3B2, CFAP65, IDS, APLP2, CCNG1, IFNG, CD9, DNAJB13, BMAL1, ZNF572, PTMS, LANCL2, RPL11, ZNF92,
IGFN1, HLA-G, DUS4L, INTS6L, TRPM3, ZNF112, ADGRF4, SMNDC1, MOV10L1, WDR17, SMTN, SGSM1, MYO16, OR52E5, LRRC66, CRYM, FAM3B, TRIM6-TRIM34, HLA-DMB, SHQ1, FAM204A, VPS72, TAS2R40, TUBG2, AGR3,
H4C7, OR13C5, ATP6V0A1, ADA2, LONP2, GPR107, SLC37A3, RAB19, KRT37, DNASE1L3, SLAMF6, FAM186B, EPB41L1, ASCC3, CCDC160, PSMG4, NDST4, BAG3, TRMT11, POP5, PABIR1, SPOCK1, TAF11L11, SEC61A1, SNX31,
MT1F, SUPT20HL1, IL13RA2, TOP1, LANCL3, WSB1, TNFRSF1B, ZNF551, HTRA4, EXOSC8, CAV2, SCOC, OAS1, EIF2S3, ANO1, SLC7A3, SPNS1, RIMBP2, KIF5A, FREM1, SCYGR3, NCAPH, C1QTNF2, IYD, TSLIG1,
HSPB8, MEI4, UGT1A7, H2AC4, BBX, HMGXB4, ATG13, GSTM3, TNFAIP6, DDX20, SHLD2, OR7D4, RSPH14, SSBP1, RRN3, TGFBR1, SUSD6, ERCC6L2, TEK, REPIN1, CFAP251, DTD1, MYO15B, SCAP, ABCA8,
METTL2A, METTL2B, MTMR2, GLRB, DEFB130A, NPM1, PCYOX1, BAALC, LYG1, ADAMTS19, MAGEB16, C2CD2L, GANC, PLSCR5, SPAG11A, NMS, SLC7A13, NOX5, CD28, AGPAT5, SYNPR, DIRAS2, UNC119B, SERINC2, SLC25A33,
HPGDS, TNIP1, GINS2, CLEC2A, VCAM1, COX7A2L, CACYBP, BLNK, ANKRD42-DT, PLEKHH2, PLK4, IL19, SHLD3, CDADC1, H2AC12, ADIPOQ, YY2, CALHM6, CFAP74, SPG11, MARCKS, PI4K2A, ABCA12, ABCG2, CYB5R2,
ASCL3, RNF13, TRPC7, SAP18, POC5, CCDC116, PDE11A, ANKRA2, RASSF6, GRAP, GPR82, PLK1, SUPT6H, IQCF2, DACT1, ZP2, ITGB5, BECN1, CNEP1R1, MYO1B, SLC10A4, CATSPERG, OAZ3, MRPL9, SPDYA,
CCDC30, POLR2G, NANOG, PCDHGA8, PLAC8L1, GDA, HTATSF1, FEZF2, AHR, NENF, CCL2, YAP1, DNAH10, GNPDA2, POU2F1, ATP1B3, TUBB8, NAPG, SBSPON, DCLRE1B, FAM151B, BFAR, PARN, RPL21, FEM1C,
SLC9C1, RNF4, H3-7, CADPS2, GLIPR1L2, KRTAP17-1, CD1C, CHD3, RPS6KA1, RPL6, PSMA3, SLC45A2, FAM162A, SLC25A41, LARS2, CCR6, COMMD10, GUCY1A1, PLEKHA5, ETFRF1, DNAI7, FYB1, DNAH6, NUP155, KRTDAP

Gene list: POU3F3
POU class 3 homeobox 3. This gene encodes a POU-domain containing protein that functions as a transcription factor. The encoded protein recognizes an octamer sequence in the DNA of target genes. This protein may play a role in development of the nervous system. [provided by RefSeq, Apr 2015] (NCBI Entrez Gene Database, 5455)
Link: https://ncbi.nlm.nih.gov/gene/5455
